Organism: Homo sapiens
Source: Enrichr library TISSUES Curated 2025
Set type: genes or proteins expressed in a tissue or cell type
Resource: https://tissues.jensenlab.org/Search

Genes (23):
- ATAD3B (ATPase family AAA domain containing 3B)
- CNOT1 (CCR4-NOT transcription complex subunit 1)
- DKK1 (dickkopf Wnt signaling pathway inhibitor 1)
- TMEM91 (transmembrane protein 91)
- CD47 (CD47 molecule)
- ZFYVE28 (zinc finger FYVE-type containing 28)
- ZBED8 (zinc finger BED-type containing 8)
- SH3BGRL (SH3 domain binding glutamate rich protein like)
- BORA (BORA aurora kinase A activator)
- STRBP (spermatid perinuclear RNA binding protein)
- RBM14-RBM4 (RBM14-RBM4 readthrough)
- GON7 (GON7 subunit of KEOPS complex)
- RADX (RPA1 related single stranded DNA binding protein, X-linked)
- SCYL2 (SCY1 like pseudokinase 2)
- NGEF (neuronal guanine nucleotide exchange factor)
- RNF41 (ring finger protein 41)
- POM121C (POM121 transmembrane nucleoporin C)
- UBR7 (ubiquitin protein ligase E3 component n-recognin 7)
- TEDC2 (tubulin epsilon and delta complex 2)
- ZNF695 (zinc finger protein 695)
- ATP6V1G2 (ATPase H+ transporting V1 subunit G2)
- ELOVL5 (ELOVL fatty acid elongase 5)
- ZNF12 (zinc finger protein 12)

Set: LEIOMYOSARCOMA CELL
